OCRL (Homo sapiens): relations recorded in curated interaction databases

OCRL interacts with AAMDC (IntAct/BioGRID) [PMID 32203420]; ACE2 (BioGRID) [PMID 36057605]; ACTA1 (IntAct) [PMID 25107275]; ACTA2 (IntAct) [PMID 25107275]; ACTB (IntAct) [PMID 25107275]; ACTBL2 (IntAct) [PMID 25107275]; ACTC1 (IntAct) [PMID 25107275]; ACTG1 (IntAct) [PMID 25107275]; ACTG2 (IntAct) [PMID 25107275]; AHCY (IntAct) [PMID 28877994]; ANXA1 (IntAct/BioGRID) [PMID 32203420]; AP1B1 (IntAct) [PMID 25107275]; AP1G1 (IntAct) [PMID 25107275]; AP2A1 (IntAct/BioGRID) [PMID 25107275, 27173435, 28514442, 33961781]; AP2A2 (IntAct/BioGRID) [PMID 25107275, 27173435]; AP2B1 (IntAct/BioGRID) [PMID 19536138, 25107275, 27173435]; AP2M1 (IntAct/BioGRID) [PMID 19536138, 25107275, 27173435]; AP2S1 (IntAct/BioGRID) [PMID 27173435]; APPL1 (IntAct/BioGRID) [PMID 21378754, 27173435]; ARF3 (BioGRID) [PMID 35844135]; ATG16L1 (BioGRID) [PMID 37689310]; ATG9A (IntAct/BioGRID) [PMID 25107275, 34369648]; ATP2C1 (IntAct) [PMID 25107275]; B4GALT1 (IntAct) [PMID 25107275]; BCAR1 (IntAct) [PMID 28007913].
OCRL interacts with BET1 (IntAct/BioGRID) [PMID 29568061]; BICD1 (BioGRID) [PMID 28718761]; BICD2 (BioGRID) [PMID 28718761]; BMP2K (IntAct) [PMID 25107275]; BOLA2 (IntAct/BioGRID) [PMID 32203420]; BOLA2B (IntAct/BioGRID) [PMID 32203420]; BPNT2 (BioGRID) [PMID 35271311]; BTN2A1 (BioGRID) [PMID 26186194]; C9orf78 (BioGRID) [PMID 26186194]; CACNG4 (BioGRID) [PMID 26186194]; CALM2 (IntAct) [PMID 25107275]; CANX (BioGRID) [PMID 35271311]; CAPZA1 (IntAct) [PMID 25107275]; CAPZB (IntAct) [PMID 25107275]; CBX8 (IntAct) [PMID 25107275]; CD6 (BioGRID) [PMID 33961781]; CDC42 (HPRD) [PMID 12915445]; CDK9 (BioGRID) [PMID 32203420]; CEP128 (IntAct/BioGRID) [PMID 26638075]; CEP170 (IntAct/BioGRID) [PMID 26638075]; CFL1 (IntAct) [PMID 25107275]; CFTR (IntAct) [PMID 36012204]; CHCHD2 (BioGRID) [PMID 32203420]; CHPT1 (IntAct) [PMID 25107275]; CLINT1 (IntAct) [PMID 25107275].
OCRL interacts with CLTA (IntAct/BioGRID) [PMID 25107275, 27173435, 34079125]; CLTB (IntAct/BioGRID) [PMID 25107275, 27173435]; CLTC (IntAct/BioGRID/HPRD) [PMID 15353600, 15917292, 16902405, 19536138, 25107275, 26496610]; CLTCL1 (IntAct) [PMID 25107275]; CMYA5 (IntAct) [PMID 25107275]; CTSG (IntAct/BioGRID) [PMID 32203420]; CTTN (IntAct) [PMID 28877994]; DBN1 (IntAct) [PMID 25107275]; DHX9 (IntAct/BioGRID) [PMID 27173435]; DNAJA2 (BioGRID) [PMID 33961781]; DNAJC13 (IntAct) [PMID 25107275]; DNAJC7 (BioGRID) [PMID 33961781]; DYNC1LI1 (BioGRID) [PMID 28718761]; EBAG9 (BioGRID) [PMID 34079125]; EEA1 (HPRD) [PMID 16902405]; EEF2 (IntAct) [PMID 25107275]; EGFR (IntAct/BioGRID) [PMID 35384245]; EIF3C (BioGRID) [PMID 33961781, 35271311]; EIF3CL (IntAct/BioGRID) [PMID 27173435]; EIF3E (IntAct/BioGRID) [PMID 27173435]; ELANE (IntAct/BioGRID) [PMID 32203420]; ELAVL1 (IntAct/BioGRID) [PMID 19322201, 25107275]; ENPP6 (BioGRID) [PMID 26186194]; EPHA5 (IntAct/BioGRID) [PMID 35384245]; EPHA7 (IntAct/BioGRID) [PMID 35384245].
OCRL interacts with ERC1 (IntAct) [PMID 25107275]; ERC2 (IntAct) [PMID 25107275]; ESR2 (IntAct) [PMID 25604459]; EXOSC10 (IntAct) [PMID 25107275]; EZR (IntAct/BioGRID) [PMID 29568061]; FGFR1 (IntAct/BioGRID) [PMID 35384245]; FGFR2 (IntAct/BioGRID) [PMID 35384245]; FGFR4 (IntAct/BioGRID) [PMID 35384245]; FHIP1A (IntAct) [PMID 34882091]; FLOT1 (IntAct) [PMID 25107275]; FXR1 (BioGRID) [PMID 29395067]; FXR2 (BioGRID) [PMID 29395067]; FYN (IntAct) [PMID 25107275]; G6PD (BioGRID) [PMID 35271311]; GAK (IntAct) [PMID 25107275]; GALNT2 (IntAct) [PMID 25107275]; GJA1 (BioGRID) [PMID 34079125]; GLG1 (IntAct) [PMID 25107275]; GLT8D1 (IntAct) [PMID 25107275]; GNAI1 (IntAct) [PMID 25107275]; GNAI2 (IntAct) [PMID 25107275]; GNAI3 (IntAct) [PMID 25107275]; GNAO1 (IntAct) [PMID 25107275]; GOLGA1 (IntAct) [PMID 21971085]; GOLGA2 (IntAct) [PMID 25107275].
OCRL interacts with GOLGA5 (BioGRID/HPRD) [PMID 9915833, 16902405]; GOLGB1 (IntAct) [PMID 25107275]; GOLIM4 (IntAct) [PMID 25107275]; GOLM1 (IntAct) [PMID 25107275]; GOLT1B (IntAct) [PMID 25107275]; GOSR1 (IntAct) [PMID 25107275]; GOSR2 (IntAct) [PMID 25107275]; GPX7 (BioGRID) [PMID 33961781]; GRB2 (BioGRID/HPRD) [PMID 9038219]; GTSE1 (IntAct/BioGRID) [PMID 25107275, 26496610]; H1-10 (IntAct) [PMID 25107275]; H2BC9 (IntAct/BioGRID) [PMID 30021884]; HEATR1 (IntAct) [PMID 25107275]; HERC2 (IntAct/BioGRID) [PMID 25476789, 29426014]; HMGB1 (IntAct/BioGRID) [PMID 32203420]; HMGB2 (IntAct/BioGRID) [PMID 32203420]; HS2ST1 (IntAct) [PMID 25107275]; HSP90AA1 (IntAct) [PMID 25107275]; HSP90AB1 (IntAct) [PMID 25107275]; HSPD1 (IntAct) [PMID 25107275]; IFITM1 (BioGRID) [PMID 34709727]; IFITM3 (BioGRID) [PMID 34709727]; IGF2R (IntAct) [PMID 25107275]; IL1R2 (IntAct/BioGRID) [PMID 28514442, 33961781]; INPP5B (IntAct/BioGRID) [PMID 28514442, 33961781].
OCRL interacts with INSR (IntAct/BioGRID) [PMID 35384245]; KCNK3 (IntAct) [PMID 36012204]; KRAS (BioGRID) [PMID 34079125]; LAMP2 (BioGRID) [PMID 34079125]; LAMP3 (BioGRID) [PMID 34079125]; LAMTOR1 (BioGRID) [PMID 34079125]; LCK (BioGRID) [PMID 34079125]; LHX3 (IntAct/BioGRID) [PMID 32296183]; LIMA1 (IntAct) [PMID 25107275]; LMBR1L (BioGRID) [PMID 31073040]; LMO7 (IntAct) [PMID 25107275]; LPL (IntAct) [PMID 25107275]; LRP2 (IntAct) [PMID 21971085]; LRRK2 (IntAct) [PMID 31046837]; LSM12 (IntAct/BioGRID) [PMID 32203420]; LTF (IntAct/BioGRID) [PMID 32203420]; MANSC1 (BioGRID) [PMID 33961781]; MAPK6 (BioGRID) [PMID 26972000]; MARCKS (BioGRID) [PMID 34079125]; MCOLN1 (DIP) [PMID 27398910]; MFN2 (BioGRID) [PMID 32877691]; MISP (IntAct) [PMID 25107275]; MLF2 (IntAct) [PMID 25107275]; MRPS14 (BioGRID) [PMID 32203420]; MYC (BioGRID) [PMID 29467282].
OCRL interacts with MYCBP (BioGRID) [PMID 32203420]; MYH10 (IntAct) [PMID 25107275]; MYH9 (IntAct) [PMID 25107275]; MYL12A (IntAct) [PMID 25107275]; MYL12B (IntAct) [PMID 25107275]; MYL6 (IntAct) [PMID 25107275]; MYL6B (BioGRID) [PMID 32203420]; MYL9 (IntAct) [PMID 25107275]; MYO1B (IntAct) [PMID 25107275]; MYO1C (IntAct) [PMID 25107275]; MYO1E (IntAct) [PMID 25107275]; NAA40 (BioGRID) [PMID 33916271]; NAPA (IntAct) [PMID 25107275, 28877994]; NAPG (IntAct) [PMID 28877994]; NEXN (IntAct) [PMID 25107275]; NME2 (BioGRID) [PMID 32203420]; NONO (IntAct) [PMID 25107275]; NSF (IntAct) [PMID 25107275]; NTRK1 (BioGRID) [PMID 25921289]; NTRK3 (IntAct/BioGRID) [PMID 35384245]; NUDT21 (BioGRID) [PMID 32203420]; NUMB (IntAct) [PMID 25107275]; NXF1 (BioGRID) [PMID 22658674]; OCLN (BioGRID) [PMID 34079125]; PAK2 (IntAct/BioGRID) [PMID 28514442, 33961781].
OCRL interacts with PCBP3 (IntAct/BioGRID) [PMID 28514442]; PDGFRA (IntAct/BioGRID) [PMID 35384245]; PEX14 (BioGRID) [PMID 34079125]; PFN1 (BioGRID) [PMID 32203420, 34079125]; PHAF1 (IntAct/BioGRID) [PMID 26186194, 28514442, 33961781]; PHETA1 (IntAct/BioGRID) [PMID 20133602, 25107275, 28514442, 32203420, 32296183, 33961781 and 1 more]; PHETA2 (IntAct/BioGRID) [PMID 20133602, 25107275, 27107012, 28514442, 32296183, 33961781]; PHGDH (IntAct) [PMID 25107275, 28877994]; PHLDB2 (IntAct) [PMID 25107275]; PICALM (IntAct) [PMID 25107275]; PIK3C2A (IntAct) [PMID 25107275]; PIK3R4 (HPRD) [PMID 16902405]; PKM (IntAct) [PMID 25107275]; PLEC (IntAct) [PMID 25107275]; PLEKHA7 (IntAct) [PMID 28877994]; PLEKHJ1 (IntAct/BioGRID) [PMID 25107275, 28514442, 32203420, 33961781]; POTEE (BioGRID) [PMID 32203420]; PRDX3 (IntAct) [PMID 25107275]; PRKN (BioGRID) [PMID 35256949, 35509820]; PRPH (BioGRID) [PMID 34079125]; PRRC2A (IntAct) [PMID 25107275]; QPCTL (BioGRID) [PMID 32203420]; RAB11A (IntAct/BioGRID) [PMID 25107275, 34079125, 37232246]; RAB13 (IntAct) [PMID 21378754]; RAB14 (IntAct/BioGRID/HPRD) [PMID 16902405, 21378754].
OCRL interacts with RAB1A (IntAct/BioGRID/HPRD) [PMID 16902405, 25107275, 32203420]; RAB1B (IntAct/BioGRID) [PMID 21378754, 25107275, 32203420]; RAB1C (IntAct) [PMID 25107275]; RAB25 (BioGRID) [PMID 37232246]; RAB31 (IntAct/BioGRID) [PMID 19795375, 21378754]; RAB35 (BioGRID) [PMID 34079125]; RAB3A (IntAct) [PMID 21378754]; RAB3B (BioGRID) [PMID 34079125]; RAB4A (BioGRID) [PMID 34079125]; RAB5A (IntAct/BioGRID/HPRD) [PMID 16902405, 19795375, 21378754, 25107275, 32203420, 34079125]; RAB5B (IntAct) [PMID 25107275]; RAB5C (IntAct/BioGRID) [PMID 25107275, 34079125]; RAB6A (IntAct/BioGRID/HPRD) [PMID 16902405, 21378754, 25107275, 27173435, 28514442, 32203420 and 1 more]; RAB6B (IntAct/BioGRID) [PMID 28514442, 32203420, 33961781]; RAB7A (IntAct) [PMID 25107275]; RAB8A (IntAct/BioGRID/HPRD) [PMID 16902405, 21378754, 26824392, 29125462]; RAB9A (BioGRID) [PMID 34079125]; RAC1 (IntAct/HPRD) [PMID 12915445]; RAC3 (BioGRID) [PMID 31871319]; RAN (IntAct) [PMID 25107275]; RDX (BioGRID) [PMID 34079125]; REEP6 (IntAct) [PMID 32296183]; REXO4 (IntAct) [PMID 25107275]; RHOB (BioGRID) [PMID 34079125]; RHOD (BioGRID) [PMID 31871319].
OCRL interacts with RHOH (BioGRID) [PMID 31871319]; RHOJ (BioGRID) [PMID 31871319]; RMDN3 (BioGRID) [PMID 32877691]; RNPS1 (BioGRID) [PMID 33961781]; ROR2 (IntAct/BioGRID) [PMID 35384245]; RPN1 (IntAct) [PMID 28877994]; RPRD1B (IntAct) [PMID 28877994]; RPSA (IntAct) [PMID 28877994]; RRBP1 (IntAct) [PMID 28877994]; RSPRY1 (IntAct) [PMID 28877994]; S100A8 (IntAct/BioGRID) [PMID 32203420]; S100A9 (IntAct/BioGRID) [PMID 32203420]; SAFB (IntAct) [PMID 28877994]; SAP30BP (IntAct) [PMID 25107275]; SCFD1 (IntAct) [PMID 25107275]; SCLT1 (IntAct/BioGRID) [PMID 26638075]; SCN2B (BioGRID) [PMID 26186194]; SDC4 (IntAct) [PMID 28877994]; SEC13 (IntAct) [PMID 25107275, 28877994]; SEC16A (IntAct) [PMID 25107275]; SEC22B (IntAct) [PMID 25107275]; SEC23A (IntAct) [PMID 28877994]; SEC23B (IntAct) [PMID 28877994]; SEC24C (IntAct) [PMID 28877994]; SEH1L (IntAct) [PMID 28877994].
OCRL interacts with SEMA7A (IntAct) [PMID 28877994]; SEPHS1 (IntAct) [PMID 28877994]; SEPTIN2 (IntAct) [PMID 28877994]; SEPTIN7 (IntAct) [PMID 28877994]; SERPINH1 (IntAct) [PMID 28877994]; SET (IntAct) [PMID 28877994]; SETD1A (IntAct) [PMID 28877994]; SF1 (IntAct) [PMID 28877994]; SF3A1 (BioGRID) [PMID 32203420]; SF3B5 (IntAct/BioGRID) [PMID 32203420]; SFN (IntAct) [PMID 25107275]; SFPQ (IntAct) [PMID 25107275, 28877994]; SGF29 (IntAct) [PMID 28877994]; SGTA (IntAct) [PMID 28877994]; SH3GL1 (IntAct) [PMID 28877994]; SH3KBP1 (IntAct) [PMID 28877994]; SHKBP1 (IntAct) [PMID 28877994]; SIPA1L3 (IntAct) [PMID 28877994]; SLBP (IntAct) [PMID 28877994]; SLC35E1 (IntAct) [PMID 25107275]; SLC38A2 (IntAct) [PMID 25107275]; SLC3A2 (IntAct) [PMID 25107275]; SLC7A5 (IntAct) [PMID 25107275]; SMAP2 (IntAct) [PMID 25107275]; SMN1 (IntAct) [PMID 28877994].
OCRL interacts with SMN2 (IntAct) [PMID 28877994]; SMTN (IntAct) [PMID 28877994]; SNRNP70 (IntAct) [PMID 28877994]; SNRPE (IntAct/BioGRID) [PMID 32203420]; SNRPF (BioGRID) [PMID 32203420]; SNW1 (IntAct) [PMID 28877994]; SNX21 (IntAct/BioGRID) [PMID 28514442, 33961781]; SNX33 (IntAct/BioGRID) [PMID 27173435]; SNX9 (IntAct/BioGRID) [PMID 25107275, 27173435, 28877994]; SORBS1 (IntAct) [PMID 28877994]; SORBS2 (IntAct) [PMID 25107275, 28877994]; SPINT1 (IntAct) [PMID 28877994]; SPINT2 (BioGRID) [PMID 26186194]; SPTAN1 (IntAct) [PMID 25107275, 28877994]; SPTBN1 (IntAct) [PMID 25107275, 28877994]; SQSTM1 (IntAct/BioGRID) [PMID 28877994, 34079125]; SRC (IntAct) [PMID 25107275, 28877994]; SRRM2 (IntAct) [PMID 28877994]; SRRT (IntAct) [PMID 28877994]; SSR1 (IntAct) [PMID 28877994]; SSX2IP (IntAct/BioGRID) [PMID 26638075]; STAU1 (BioGRID) [PMID 36232890]; STOML2 (IntAct) [PMID 28877994]; STON2 (IntAct) [PMID 28877994]; STX10 (IntAct) [PMID 25107275].
OCRL interacts with STX16 (IntAct) [PMID 25107275]; STX6 (BioGRID) [PMID 34079125]; STX7 (BioGRID) [PMID 34079125]; STX8 (IntAct) [PMID 25107275]; SURF4 (IntAct) [PMID 25107275]; SYNE3 (BioGRID) [PMID 34079125]; SYNPO (IntAct) [PMID 25107275]; TAB1 (BioGRID) [PMID 32203420]; TACC3 (IntAct) [PMID 25107275]; TAF15 (BioGRID) [PMID 35831314]; TFAP2A (BioGRID) [PMID 15353600]; TFRC (IntAct) [PMID 25107275]; TGOLN2 (IntAct/BioGRID) [PMID 29568061]; THOC1 (BioGRID) [PMID 32203420]; TIPARP (BioGRID) [PMID 35439318]; TMED10 (IntAct) [PMID 25107275]; TMED7 (IntAct) [PMID 25107275]; TMED9 (IntAct) [PMID 25107275]; TMEM17 (IntAct/BioGRID) [PMID 26638075]; TMOD3 (IntAct) [PMID 25107275]; TNK2 (IntAct) [PMID 25107275]; TP53 (BioGRID) [PMID 32807901]; TPCN2 (IntAct/BioGRID) [PMID 28514442, 33961781]; TPR (IntAct) [PMID 25107275]; TRIM27 (IntAct) [PMID 25107275].
OCRL interacts with TRIM67 (BioGRID) [PMID 36215168]; USP7 (IntAct) [PMID 25107275]; VASP (BioGRID) [PMID 34079125]; VIM (IntAct/BioGRID) [PMID 25107275, 34079125]; VIRMA (BioGRID) [PMID 29507755]; VPS45 (IntAct) [PMID 25107275]; VSIG4 (BioGRID) [PMID 26186194]; VTI1B (IntAct) [PMID 25107275]; WDR82 (BioGRID) [PMID 32203420]; WNK1 (IntAct) [PMID 25107275]; XPO1 (BioGRID) [PMID 26673895]; YES1 (IntAct) [PMID 25107275]; ZFPL1 (BioGRID) [PMID 34079125].